Organism: Saccharomyces cerevisiae S288C
Source: Alliance of Genome Resources disease annotations
Evidence codes: IEA electronic annotation

Associated genes (2):
- YVC1 (Yvc1p): implicated via orthology, IEA based on Trpv1 (Rno)
- UGA1 (4-aminobutyrate transaminase): implicated via orthology, IEA based on Abat (Rno)

Disease: reflex epilepsy
A variable age at onset electroclinical syndrome that is consistently induced by identifiable and objective-specific triggers, which may be an afferent stimulus or by the patient's own activity.
Identifier: DOID:2548
Synonyms: AGS; cursive epilepsy; Cursive Reflex Epilepsy (Running); Decision Making Reflex Epilepsy; eating-induced epilepsies; Eating Induced Epilepsy
Parent terms: is a variable age at onset electroclinical syndrome
